Phenotype: Degeneration of the lateral corticospinal tracts
Species: Homo sapiens
Database: Human Phenotype Ontology gene annotations
Description: Deterioration of the tissues of the lateral corticospinal tracts.
Identifier: HP:0002314
Synonyms: Degeneration of lateral corticospinal tracts
Parent terms: is a Atrophy/Degeneration involving the corticospinal tracts

Genes with this phenotype in their diseases (22):
- ATL1 (atlastin GTPase 1): hereditary spastic paraplegia 3A (OMIM:182600)
- CHCHD10 (coiled-coil-helix-coiled-coil-helix domain containing 10): Frontotemporal dementia with motor neuron disease (ORPHA:275872, frequent)
- CPT1C (carnitine palmitoyltransferase 1C): Autosomal dominant spastic paraplegia type 73 (ORPHA:444099, very frequent)
- DCTN1 (dynactin subunit 1): amyotrophic lateral sclerosis type 1 (OMIM:105400)
- FUS (FUS DNA/RNA binding protein): Frontotemporal dementia with motor neuron disease (ORPHA:275872, frequent)
- KPNA3 (karyopherin subunit alpha 3): Autosomal dominant spastic paraplegia type 37 (ORPHA:171612, very frequent)
- NEFH (neurofilament heavy chain): amyotrophic lateral sclerosis type 1 (OMIM:105400)
- NIPA1 (NIPA magnesium transporter 1): hereditary spastic paraplegia 6 (OMIM:600363)
- PLP1 (proteolipid protein 1): hereditary spastic paraplegia 2 (OMIM:312920)
- PRPH (peripherin): amyotrophic lateral sclerosis type 1 (OMIM:105400)
- RTN2 (reticulon 2): Autosomal dominant spastic paraplegia type 12 (ORPHA:100993, very frequent)
- SLC33A1 (solute carrier family 33 member 1): Autosomal dominant spastic paraplegia type 42 (ORPHA:171863, very frequent)
- SOD1 (superoxide dismutase 1): amyotrophic lateral sclerosis type 1 (OMIM:105400)
- SPAST (spastin): hereditary spastic paraplegia 4 (OMIM:182601)
- SPG11 (SPG11 vesicle trafficking associated, spatacsin): hereditary spastic paraplegia 11 (OMIM:604360)
- SPG7 (SPG7 matrix AAA peptidase subunit, paraplegin): hereditary spastic paraplegia 7 (OMIM:607259)
- SQSTM1 (sequestosome 1): Frontotemporal dementia with motor neuron disease (ORPHA:275872, frequent)
- TARDBP (TAR DNA binding protein): Frontotemporal dementia with motor neuron disease (ORPHA:275872, frequent)
- TBK1 (TANK binding kinase 1): Frontotemporal dementia with motor neuron disease (ORPHA:275872, frequent)
- UBAP1 (ubiquitin associated protein 1): Autosomal dominant spastic paraplegia type 12 (ORPHA:100993, very frequent)
- VCP (valosin containing protein): Frontotemporal dementia with motor neuron disease (ORPHA:275872, frequent)
- WASHC5 (WASH complex subunit 5): hereditary spastic paraplegia 8 (OMIM:603563); Autosomal dominant spastic paraplegia type 8 (ORPHA:100989, very frequent)
